Organism: Homo sapiens
Source: MSigDB 2026.2.Hs, GO biological process

Members (122):
PROM1, TGFB1, CD24, PKD2, LGR4, HS3ST3B1, ANGPT2, FOXD1, PDGFB, JAG1, ENPEP, FGF2, SLC22A1, NUP107, PKD1, SULF1, FOXJ1, NUP85, GATA3, IRX1, NPHS2, SOX8, TFAP2B, AQP11, SOX9,
NUP160, CFLAR, ITGA3, PPP3CA, MTSS1, BASP1, PECAM1, AGT, PDGFRB, AGTR2, BMP4, NOTCH3, TACSTD2, PDGFD, HEYL, TCF21, ANGPT1, WT1, CD34, ACAT1, OSR1, NUP133, MEF2C, GREM1, IQGAP1,
HES5, COL4A3, HOXD11, CALB1, KLF15, COL4A4, FOXC1, NOG, MYC, KIF26B, MAGI2, PAX8, CR1, BMP7, WNK4, PODXL, NOTCH1, SERPINB7, AQP1, ITGB3, SEC61A1, MYO1E, HOXA11, SALL1, TEK,
NPNT, CITED1, FGF1, MPV17, RET, PLCE1, ACTA2, EDN1, GPC3, VEGFA, MIR125A, PAX2, GDNF, CTNNB1, NOTCH2, LHX1, STAT1, SHH, LIF, UMOD, SMAD4, IRX2, TMEM59L, WNT11, BMP2,
IRX3, SLC22A6, EDNRA, SULF2, IL6R, SIX2, HNF1B, SMO, NPHS1, SIX1, MAGED1, PDGFRA, HES1, WNT7B, PTPRO, KLHL3, POU3F3, SIX4, HOXB7, EGR1, HS3ST3A1, DLL1

Gene set: GOBP_NEPHRON_DEVELOPMENT
nephron development
Exact source: GO:0072006
